Gene set: ependymoma
Species: Homo sapiens
Database: Harmonizome dataset HPO Gene-Disease Associations
Description: The presence of an ependymoma of the central nervous system. (Human Phenotype Ontology, HP_0002888)
Link: http://compbio.charite.de/hpoweb/showterm?id=HP:0002888
Set type: phenotype
Association: gene-phenotype associations by mapping disease genes to disease phenotypes
Measurement: association by data aggregation

Genes (8):
- ERBB2 (erb-b2 receptor tyrosine kinase 2)
- MLH1 (mutL homolog 1)
- MSH2 (mutS homolog 2)
- MSH6 (mutS homolog 6)
- NF2 (NF2, moesin-ezrin-radixin like (MERLIN) tumor suppressor)
- PMS2 (PMS1 homolog 2, mismatch repair system component)
- TSC1 (TSC complex subunit 1)
- TSC2 (TSC complex subunit 2)
